Module: enriched in B cells (II) (M47.1)
Species: Homo sapiens
Database: Blood transcription modules (Li and others, 2014)

Genes (42):
CD19, HLA-DOB, TCL1A, CDK14, PNOC, LOC642424, CD79B, LOC90925, LOC642838, CELSR1, PKIG, FCRL5, KLF8, FCRLA, IGHA1, FAM30A, PTPRK, SP140, CD24, BANK1, DENND5B, PAX5, FCGR2B, RALGPS2, CD79A,
KLHL14, LOC100130100, IGK, CD180, BCL11A, CR2, IGHM, IGH, EBF1, CXCR5, TCF4, POU2AF1, PAWR, MS4A1, TPD52, PLEKHG1, BLNK
